hypertensive encephalopathy
Rattus norvegicus, Alliance of Genome Resources disease annotations

Brain dysfunction or damage resulting from sustained MALIGNANT HYPERTENSION. When BLOOD PRESSURE exceeds the limits of cerebral autoregulation, cerebral blood flow is impaired (BRAIN ISCHEMIA). Clinical manifestations include HEADACHE; NAUSEA; VOMITING; SEIZURES; altered mental status (in some cases progressing to COMA); PAPILLEDEMA; and RETINAL HEMORRHAGE.

Identifier: DOID:9427
Parent terms: is a intracranial hypertension
Evidence codes: IDA direct assay; IEP expression pattern

Associated genes (2):
- Bdnf (brain-derived neurotrophic factor): marker, IEP PMID:24730417
- Ppara (peroxisome proliferator activated receptor alpha): implicated, IDA PMID:20671072
